Gene list: KMS-28PE
Species: Homo sapiens
Database: Harmonizome dataset Klijn et al., Nat. Biotechnol., 2015 Cell Line Gene Expression Profiles
Description: cell line derived from blood (Klijn et al., Nat. Biotechnol., 2015)
Set type: cell line
Association: gene-cell line associations by differential expression of gene across cell lines
Measurement: gene expression by RNA-seq

High expression (1563):
STK17B, PLXNC1, ORAI2, MDFIC, DPY19L2P3, ANKMY1, MMGT1, APLF, CFAP96, CDK14, KMT2E, PHKG1, PKD1P1, OGA, NLRP9, MACROD2, CCDC39, ABHD3, ZDBF2, COL4A3, ZNF75D, TEX22, CRNDE, MFAP3L, KLF13,
NIPAL2, DMTF1, LOC646762, FGFR3, HADH, TREX2, HOMER3, ZNF37BP, CBLN3, ANKRD19P, S100PBP, FBXL4, PRKRIP1, PDLIM1, CEP68, LOC100505870, SCARNA16, INTS6L, CTSO, EOLA2-DT, UPK3BL1, POLR2J2, CRIPAK, ZNF33A, NSD2,
SCARNA22, SSR4, FBXL8, CPEB2, ETV1, FLJ38717, NFKB2, LOC100630923, LOC646471, NAA16, TMEM52, NPIPA5, UFSP2, ZNF862, RAD17, SEL1L, TEX9, NPIPA3, ERP29, LOC100653247, HIVEP1, SLC25A4, NPIPA1, ZNF791, WEE2-AS1,
CCDC78, ALKBH4, OGT, PNRC1, ELF2, C2orf92, IL23A, TLCD5, PHIP, PHF6, ADM5, TAFAZZIN, EDEM3, ANP32A-IT1, KHNYN, TMEM168, HSF4, ERN1, BMAL1, LOC645405, TAPBP, WNT10B, MT-ND4L, TUT7, NOMO2,
KATNAL2, PCK2, PTEN, ZBED3-AS1, GSAP, FHL1, TMEM129, UVSSA, CHMP7, DUSP22, TMEM225B, POLR2J3, LOC100505951, ZNF276, DERL3, PKDREJ, TNFRSF18, SECISBP2, BMF, PAQR6, UQCRB, SLC25A42, ATP11C, ACCS, RAB36,
KRTCAP2, SNAI3, DDOST, PROB1, ANKAR, TPD52, ATPAF1, GARS1, MATN1-AS1, DDHD1, SDF4, BET1, TMED10, EPRS1, SPPL2B, GAA, CARF, ETAA1, ARHGAP4, ANKRD36B, KLHL27, VPS13A, ALDH1L2, ATXN1, SMAP2,
PCBD2, PTER, DUSP28, CATSPERE, MIR570HG, PHKA1, ZCCHC2, BPTF, MAN1C1, SLC9A6, FOXO3, PGBD2, SLC25A36, EOLA1-DT, DMXL1, RAB28, ZNF490, PHYKPL, HMBOX1, KMT2C, TRMT5, LOC100506114, ASF1A, PNISR, SETD7,
LINC01089, MTR, ZNF275, KIAA1217, SND1, UBN2, N4BP2, INHBE, VCPKMT, CDK13, AGA, ANKRD37, ANKRD36, ASIC3, ZNRF2P2, SLC10A5, ACBD3, ARPC5L, MT-TS2, BEND3P3, SH2B2, PIP5KL1, DPY19L1P1, UGGT2, TARBP1,
TMOD4, SLC6A9, MIRLET7D, JMY, METTL25B, CYP2U1, MT-TL2, LOC100289561, ITGB7, MYO6, VPS41, CISD2, BMP8B, NSUN4, NPIPA2, HAX1, PMS1, FMR1, LEAP2, STAU2, DENND1B, CHST5, INPP4A, RBMX2, THAP5,
CEP350, SMC4, INE1, FAM193B, SEC63, DNASE2, RORA, POLR2J4, LOC100507283, LRRC37A4P, CELF6, TMEM198B, P4HA1, PAXIP1, MT-TH, ZCCHC8, FUNDC2, ITM2C, AGAP6, DNAJC4, TRNAU1AP, SEPSECS, RPN2, BRWD3, LINC01000,
DOP1A, KIF21B, GOLGA8A, FBXL17, NCSTN, SCAI, EXOC8, LMLN, LOC344967, USP2, ATF5, MANEA, SESN2, FZD3, GPT2, ZMIZ2, UFL1, DCAF8, NCOA2, CATSPER3, GOLGA8B, DEPTOR, LDAH, ZAN, LMAN2,
PDIA6, PRKD3, MGAT2, RBM12B, FKBP2, H3-3A, PPP1R3E, SRPK3, LINC01126, MTMR10, GABPB2, ATP13A1, ABHD17B, CLUHP3, EXD3, AGO4, EFCAB14-AS1, SIAE, LINC00997, PAXIP1-AS2, ASNS, RNPEPL1, BRAF, SPCS3, ARID3C,
ZNF767P, RBM33, RFX7, STX17, HNRNPU, USP13, SCOC-AS1, PIGM, TMX4, MT-TM, PBXIP1, LSM8, SIRT4, AMPD1, ZNF800, CASP3, TRAF6, TOP1P1, FBXO33, C21orf58, KCNQ1, ARSG, ALPK1, FSCN2, TAF4B,
BCAP31, LOC100132356, PHC3, GHDC, PKD1, LOC100129924, LINC01004, LDHAL6A, EFCAB14, EZH1, TENT5C, TSSK4, RNF38, PRDM1, PABIR2, RECK, SSR4P1, SEC31B, LOC100287497, TMEM253, MED13, B4GALT3, CMPK1, FOXO4, ZBTB38,
DNAJB9, SLC37A4, TIFA, DKFZP586I1420, MYO1H, ZNF267, VPS13A-AS1, SH3BP2, COX20, SBF2-AS1, BACC1, NNT, SLC9B1, SLC2A11, CYB5A, MXI1, LRTM3, TMEM94, REM2, TNFAIP8, MIR4800, LOC399815, MIR497HG, CACNB1, MYCBP2,
MIR3916, ZNF554, UBE2D4, SNORA55, CFAP410, NUDT18, RUNX1, ROCK1P1, GMDS-DT, NEMP1, TP53INP1, LINC00342, AVL9, UTP3, RSBN1L, LOC100506551, OTUD6B, RASA4CP, CRYBG3, SRD5A3, GIGYF1, LINC00265, USP21, MT-CO2, AHSA2P,
TSC22D3, RALGPS1, CCDC88C, CTHRC1, INO80D, DICER1-AS1, KLLN, SLC26A5, STS, EOLA1, ATF6, PM20D2, KCNMB3, COQ8A, ZNF296, CLDN15, GANC, PRR29, LOC728743, PGBD4, LOC100288162, TXNDC11, DDN, LOC100506538, GPT,
NHLRC2, ANO9, WASH3P, LOC100506753, MECR, CYP2R1, LOC100507520, BOD1L1, HHAT, MIR3064, UFC1, FLJ37035, ATP6V1C2, MT-TT, MTMR1, PSAT1, MLLT3, GP6, ATAD1, LSMEM1, PET100, DNAJC9-AS1, SNHG20, DENND11, SREBF1,
RAD50, RUFY3, ACTL10, AFMID, AFF1, ADAM22, TXNDC16, CYP3A7, CEP162, RNF19A, BTAF1, ARID5A, STK26, ZNF18, SETD6, RNF32, SPATA31H1, SLC9B2, ASB16-AS1, ADCK1, MIR4751, MAN2A1, BMP8A, TMC6, NSUN5P1,
DNHD1, ALG10, TMEM140, WDTC1, MYDGF, ATP6AP1, ANKRD46, GBA2, RNF103, KIAA1328, NKPD1, LRRCC1, UBR5, SLC38A1, VCPIP1, TET1, TMC8, IL4I1, LRRC24, MIR25, SVIP, ANKZF1, XPOT, TTC13, TRAF3,
RAP2C, CARMIL2, FAABTP, ELK4, LDLRAP1, LINC00539, NUDT8, PRDX4, CEP128, PIM2, LONRF1, TSEN15, MT-TG, GUSBP2, LOC283038, FBXO25, CCT6B, NR1I3, MXD4, MYH11, AGAP5, LOC100270804, HAGHL, ELF1, DNAAF1,
ENOX2, PTGR3, SFXN4, FBXW8, SEMA4D, SLC23A1, GCSAM, ZNF397, CNOT1, DCST2, SNX25, LOC100506276, DDX5, TOMM40L, LOC374443, COPB1, LIME1, HELB, VMAC, LINC00957, ABCA7, VOPP1, SDR39U1, LOC100507487, IFI27L1,
FBXO38, PPM1A, ATRAID, RUNDC3B, UQCRH, PIK3IP1, LOC100129931, MTHFD2, LOC100129215, DCLRE1A, SCPEP1, PPIB, TMEM44-AS1, LMF1, LOC391322, LMAN1, KCNQ1OT1, TTC17, DNAJC13, TCF3, HYCC1, CTC1, LOC100131655, CCPG1, CCDC17,
NFATC4, SNX22, ANAPC5, JADE1, LOC440300, GOLM2, BMP6, NPL, SLC25A25-AS1, ACSM3, RMND5A, TBC1D14, ARID2, CFAP70, ADM, DNAAF4-CCPG1, SLC35E2A, PEX1, HLCS, HERPUD1, AIFM1, KCTD18, LRP2BP, COX18, MATN1,
CATSPERG, IGFALS, SLC38A10, NAMPT, CFAP126, RHBDD1, ZNF81, CORO7, SMARCA2, IFNAR1, SEC61G, CAMK1D, GUSB, PYCR2, PABIR3, MMS22L, DNAJB14, LMBR1, CBX7, MT-ND5, MTHFD2L, SPATA24, CTAGE7P, ARHGEF2, HPRT1,
MDP1, POLA1, ZNF41, CTDP1, TXNDC5, CEP83-DT, JTB, NDUFC1, RNPC3, ADCY3, REST, FMO4, BLOC1S5-TXNDC5, FKBP11, FUT1, HECTD4, TMEM161B, BICRAL, FIGNL1, RBM44, ZBTB14, ZBED3, CEP95, SLC25A14, TXNDC15,
DBP, EML2-AS1, BACH2, H2AC11, DHRS7, C6orf163, CORO7-PAM16, MSL1, POLI, ABHD18, C20orf144, ANKRD36C, ZDHHC23, ACSBG2, ZNF189, LINC00921, CALCOCO1, NAAA, MIR1254-1, BCL2, PRORSD1P, POLR2J, LOC100507656, POLR1HASP, MIR210HG,
KLF12, MIR4712, PRMT9, UBA5, PI4K2B, ZNF839, AMY2B, RSRP1, GUF1, MIS18BP1, SIX4, NARF-IT1, COL4A4, LOC100507346, KRIT1, EPC1, MST1P2, ARMC5, RNF187, VPS13C, PPFIA4, ERICH1, BLTP3A, SS18, F8,
MT-TK, PEX2, HCG27, HOMER2, LOC100130548, TBC1D12, HCLS1, TUBB1, REEP1, SEC11C, SRPK2, GOLGA2P7, GPATCH8, LOC100131691, PPP1R3F, DIS3L, INTS3, MT-CO1, ABHD15, H2BC15, CBS, HMGN3, VPS13B, LENG9, MIR570,
IRF2, SLC35F2, OVOL3, LDB3, AP1S2, CYREN, UBAP2L, STIM1, TMEM209, ZBED5, FMR1-AS1, EDRF1, PUS7L, VPS39, RWDD2A, LOC283693, NODAL, LTN1, SNORD62B, GLI4, SLU7, PTCH1, ZDHHC17, GGH, ZBTB25,
LOC100130428, BCDIN3D-AS1, RECQL5, RPRD2, AP5M1, SAXO4, PSPH, IZUMO4, TOR2A, ASB16, DTX2P1-UPK3BP1-PMS2P11, C17orf58, PGAP2, MT-TI, MIR93, LINC00938, RAPGEF6, VPS35L, FBXO48, EMC2, GON4L, ATOSA, TOR3A, PDE4A, RBBP6,
SNORD99, PPP3CC, MIR4517, MIR4258, SEC24C, TEPSIN, NFATC2IP, BCO2, CHAC1, CFAP97, MTDH, STAC3, ZC3H6, GRK4, GSPT2, POLQ, OIP5-AS1, BARD1, PPOX, LOC100507670, SETD1B, MIR4691, SRRM2, GAPDHS, TSSK3,
TCERG1, RNGTT, RNF125, TPP1, ACRV1, MIR5047, PATL2, MT-TQ, TECR, FAM133B, RASA4, LOC100128164, ELMOD2, GABPB1-AS1, ZP3, IGFLR1, LOC100287049, ALG1L2, ZNF398, SHMT2, LOC100506235, DMXL2, TMEM268, MIA2, LRWD1,
ZNF700, ZNF485, SPDYE1, LRRC37A3, GCNA, SNORD56, RAB3GAP2, SNORD31, USP30-AS1, ATXN2L, KHDC1, SLC25A40, PLEKHH3, KRCC1, LOC653160, NR3C1, SLC4A5, SH2D3C, SNORA70, DENND4B, PCF11, ROCK1, TPI1P2, MXD1, MED9,
SNORA5B, THAP2, CBLL1, ZNF713, HSPBAP1, ZXDA, LOC100506730, OGFOD2, CTBP1-DT, RPS10P7, HERC3, LRRC14, CYLD, OLMALINC, ANP32E, NNT-AS1, LOC440028, ZNF550, TRAPPC6A, ZNF518A, TLR6, BRIP1, SNX18, ZNF638-IT1, ZNF638, IQCH-AS1,
SLC60A2, LOC202181, CORO6, IL6R, FAM120C, SNORD103A, GAB1, LINC01144, SLC35B4, USF3, AGBL3, ZNF678, COMMD3, LOC399491, FNBP4, SMC6, MSL2, PBX3, TMEM185A, HMGA1P4, PSME3IP1, ZC3H12B, ARF1, KLHDC4, WDR89,
YPEL3, ESPN, SNORD87, GUCA1B, RBM12B-AS1, DEDD, VBP1, TAS1R3, CBX5, HSPA13, UHMK1, SNX32, FH, LOC389247, LOC100506458, MTND2P28, CNNM3-DT, DDB2, SLC1A4, MAPK8, RFX5, GNPDA2, CNPY3, PACS2, KCND1,
FNDC3A, TAF9, FANCA, SCAMP1-AS1, FLOT2, TBC1D17, SNORA61, SOCS4, SYNGR2, ADCY7, TMEM50A, CIRBP-AS1, ZFC3H1, RIC1, SLC25A45, SUZ12, EPOP, MBLAC2, RINL, RPS15AP10, MYBPC2, PITPNC1, LOC100289495, ERCC6L2-AS1, TMEM184C,
LOC642423, HBP1, LOC100506639, PLA2G12A, YY1AP1, ARID4B, LOC100129216, DIPK2A, PLEKHM1P1, CYBA, PRDM2, MEF2B, EYA3, SON, CTSS, ZNF718, SLC33A1, BBX, HEMK2, ZNF217, SELPLG, ZEB1-AS1, MINAR1, ZNF75A, KNTC1,
RBL2, FBXO46, STX18-AS1, OXR1, LRRC69, CLEC2D, TMEM74B, RASA4B, MAP4K1, SCNN1D, PAXIP1-DT, LOC100129550, PSPN, LOC285074, MT-TS1, LOC100505771, APBA3, CPSF6, FBXO11, USP2-AS1, WDR41, ZNF253, MON1B, INSR, KDM3A,
LINC01061, LOC100131564, POGLUT1, GATAD2B, ZNF639, SNORD16, PPA2, GARIN1A, PTDSS1, TSPYL1, SMIM19, ATP1B3, PDIA5, ZSCAN12, USP38, BNIP3L, ERVK13-1, IQCN, FAM219B, LOC100130705, IPO5, TADA1, CDKN2C, PDK2, GOLGA6L5P,
RAD51-AS1, ADM2, C3orf52, CEP44, CD160, SOS1-IT1, USF1, DENND2C, ZNF449, SYCE1L, PASK, FBXL5, CASTOR3P, RCC2, MTO1, BCKDHA, ZNG1A, BORCS8-MEF2B, TMEM260, PJVK, SMG8, ZNF33B, BRD10, KLF9, MTRNR2L2,
FOXN3, BMS1P4, IRX5, LOC100510710, SLC35E2B, SEC62, KIF27, OCLM, ZNF692, TRIM52, HYLS1, WFIKKN1, MT-TL1, PLEKHB1, C1orf54, CEND1, APH1A, GGA3, MT-TR, LOC100129917, H2BC20P, KANSL1L, MAT2A, ARHGAP27P1, LOC644961,
ATG16L2, TMBIM6, MROH8, TCF12, SAP30, RHEBL1, GRIN3B, BCDIN3D, DYNC2I1, MIR4639, ZBTB24, EZH2, AGPAT3, REV3L, WWP1, LIN9, FOXH1, CPEB4, PPP2R2A, CYBC1, TRIM4, LOC155060, SP1, PABPC1, CNOT6L,
PPARGC1B, ARHGAP30, MT-TE, EFCAB5, DERL1, LOC100505716, RBMX, ZNF691, DDIT4, GPHRA, MT-ND6, PDPK1, PLAGL2, NUP210, C21orf91-OT1, IER3IP1, INTS2, LARP7, SUPV3L1, CCDC163, TMEM258, LOC283922, NIPA1, RFXANK, SEC14L1,
XRCC2, FAM186B, SCART1, NCAPG2, IDS, DRP2, LRPAP1, GPBP1L1, TRAPPC11, RHBDL1, PTP4A3, ARID4A, ALG3, TMT1A, SLC35A5, MIGA2, MTERF1, JAK3, C21orf91, LOC441124, D2HGDH, PAIP2B, MIR7-1, TMED9, PTAR1,
TRPM7, H3C10, PDIA3P1, LMBRD1, GABPB1-IT1, SOS2, SIN3A, GNRHR, TLR1, ABHD14A, LOC143666, ZNF546, UBE2Q1, AKAP9, UBE2J1, ANKHD1, ERP44, SUZ12P1, LOC100652758, SSR2, RBPJ, SLTM, CENPC, SLC39A9, METTL2B,
PPP3CA, B2M, LOC100288637, NECTIN1, IRAK4, ZNF85, CCDC159, TNFRSF11A, SPSB3, LINC01347, SHCBP1, NBR2, C8orf44, IFI30, USP49, NHEJ1, SENP6, UBXN2B, CUL1, TIA1, ZNF641, FAM86HP, HSD17B8, ALOX12B, FANCF,
PHF21A, LOC100129104, RINT1, VMA21, MAP2K7, RNASEK-C17orf49, ZBTB37, EIF4EBP2, ELOVL6, TSC1, MR1, PTK2B, GAS6, COXFA4L2, TDRD3, LOC339666, TTC14, IGIP, ANKRD10-IT1, FANCC, SSR1, NICOL1, MSI2, HTATSF1, FRAT1,
FAM53A, NSMCE4A, LOC653712, FAM241A, SAP25, ZNF596, KHDC4, TSTD1, MIR3620, FKBP8, RSKR, CCDC186, LUC7L2, FAAHP1, CASD1, TNRC6C, RNF44, GOPC, COG2, OSGEPL1, ME2, STPG3-AS1, SLC16A8, HIPK3, ZNF407,
GDPD1, ZNF480, KBTBD2, SREK1, NOL8, EFNA4, DENND4A, G3BP2, MMACHC, ROBO3, INSIG1, YTHDF3, BST2, LOC692247, CARNMT1, MECP2, DNASE1L1, POLG2, LOC100508329, TAPT1-AS1, PELI1, SLC4A1, DUSP12, RBM48, SNORA44,
TAPBPL, GALNT1, LOC100506282, SEC24B-AS1, GBA1LP, ZMYM6, SIRT1, TRPT1, ZDHHC21, MYC, SLC1A5, FBXO16, LIG3, CFAP44, COPE, CATSPERD, HAGH, ASH1L, NDUFA1, KMO, MIR106B, SPATA32, TYK2, SNORD14A, PMS2P1,
KCNH2, FAM162A, RMI1, MED26, EIF2AK3, PAN2, CDNF, ZNF425, AFG3L1P, POGK, BRSK1, SPCS2, ANKHD1-EIF4EBP3, SIL1, PNPLA7, PVRIG, HMGN3-AS1, MARS2, NUDT7, UBXN2A, GID4, SLC25A46, SIDT1, POT1, CNTLN,
THTPA, TMEM243, TES, TYSND1, AMHR2, LCORL, LINC00652, LINC02878, CRTC2, VESTAR, STT3A, PGGHG, NOLC1, CANX, MT-TD, CCDC7, ZNF236, SARAF, LOC100652768, DCAF7, ERGIC1, MIR600HG, CCDC69, ARID1A, TMEM70,
ERCC5, PHAX, MLLT6, CABLES1, ZNF117, ACSS1, SCD, MIR3934, MUC6, LAT2, HOMEZ, SDHC, MIR4750, TXNIP, HMGN5, SOS1, TMEM80, PCMTD1, ARHGEF9, KLF2, RABAC1, CIDEB, COLQ, ITGB1BP2, NOM1,
TMED3, ZNF484, SCARB2, SMIM13, ABCA2, TIGD4, SNORD27, PFKFB1, RDH14, ZNF789, ULK3, NDRG2, CFAP418, EML6, GFI1, TOMM70, PWWP2A, USP45, LIN54, DHFR2, ZNF22, TBX10, ALG13, HSPA14, ZNF17,
METTL25, INTS10, LOC100288778, ADARB1, LARS1, ZBTB10, LHX4-AS1, MBNL1, MIR611, NME9, TCP10L, USO1, UBE2G2, TCAF2, MGA, ADSS1, HELQ, TMEM266, COMMD3-BMI1, AP1G2, SKIC3, BDP1, LTB4R, UBIAD1, MIF4GD,
PREB, CADPS2, KAT2A, C2CD5, LEMD3, CNOT4, MIR630, ZNF19, CCER2, NUP62, RNY5, LMTK2, MIR639, DHX40, SUB1, KIF24, IRAK1BP1, ZNF292, TRAPPC10, SLC25A28, HDAC5, TMX3, CHMP2A, LOC100505620, MCEE,
EML5, CDK5RAP3, MNS1, ZC3H4, SNHG12, ARGLU1, COX6C, ZBTB21, ADAR, ALMS1, SHLD2, PLCB2, GPR155, C1orf159, CBX3P2, TSTD3P, LINC02210, MICAL1, SMARCAD1, SNORD29, ZNF337, H2AC13, PIAS2, SAMD9, TRIM69,
MGC27345, CYP4V2, LONP1, FRAT2, SYT11, LINC01023, ZFYVE28, ZNF708, METTL4, SUPT7L, MYO15A, DXO, MYLIP, PUM2, CLK2, NOP9, WDR19, LINC01176, GSDMB, SWT1, CFLAR, TOPORS, TEC, LPIN1, PTPRA,
POLG, IFT80, CTCF, CSTF2T, NDUFB1, CCDC175, LOC100287329, DNAAF10, PPM1K, ZKSCAN1, PLEKHM3, NR3C2, NUP133, EDEM2, FASTKD2, ALG10B, CTH, SLX9, STPG3, GPR179, SMC3, RBM26-AS1, PINX1, HLA-J, DGLUCY,
LOC100130157, MDC1, COX7B, C4orf46, ZNF655, LENG8, MT-TV, RASA2, ZNF670, ATAD2B, HELZ, REPIN1, VKORC1, N4BP2L1, ING2, ZFP1, SUGP2, UQCRHL, BIRC6, TRIM35, KCNAB1, ANGEL1, SLC38A5, SNORA26, TMEM254-AS1,
ATM, KIFC2, TIGD2, ERAP2, STAG1, SNORD59B, STARD4-AS1, LRRC37B, EFCAB10, FAM3A, MIR423, TRAM1

Low expression (67):
DCUN1D5, CDK8, PLEKHH1, BIRC2, RNF6, TMEM123, NICN1, STAG2, PIGH, ST13, RILPL1, PI4KAP1, ZNF354B, ALX3, GORASP1, MLF2, TLCD2, TSN, MAD1L1, CDKN1B, PACSIN2, RB1, MCAT, RRP7A, LOC100287808,
P2RX5-TAX1BP3, FAM120A2P, VTI1B, RPL23AP7, BRIX1, LRRC42, MIR762, USP18, PPIL4, METAP2, PPM1J, CASTOR1, WDR70, PWP1, MRM2, UQCRC1, SCARF1, RPS6KC1, FHL3, VANGL1, SLC25A3, KLF11, PISD, COPS7A, SZRD1,
VAT1, LOC100507547, LRRFIP2, CDC42, UBL3, ZC3HAV1L, ATP6V1D, ERI3, RTL6, CCT5, MRPL51, RGS3, CLMB, MALSU1, RANGAP1, LOC100129046, ERFE
